L-serine biosynthetic process
Schizosaccharomyces pombe, Gene Ontology annotations

The chemical reactions and pathways resulting in the formation of L-serine.

Identifier: GO:0006564
Synonyms: L-serine anabolism; L-serine biosynthesis; L-serine formation; L-serine synthesis
Parent terms: is a L-serine metabolic process; is a serine family amino acid biosynthetic process; is a proteinogenic amino acid biosynthetic process
Aspect: biological process
Evidence codes: IBA biological aspect of ancestor; IEA electronic annotation; ISS sequence or structural similarity

Genes annotated directly (3):
- ser3 (D-3 phosphoglycerate dehydrogenase Ser3): involved in, ISS; IEA
- ser2 (phosphoserine phosphatase Ser2): involved in, IEA; IBA
- ser1 (phosphoserine aminotransferase): involved in, IEA; IBA
